Organism: Drosophila melanogaster
Source: Gene Ontology annotations
Aspect: biological process
Evidence codes: IMP mutant phenotype; ISS sequence or structural similarity; NAS non-traceable author statement

Genes annotated directly (3):
- Hmgcl (3-Hydroxymethyl-3-methylglutaryl-CoA lyase): involved in, IMP PMID:39824470
- Hmgs (HMG Coenzyme A synthase): involved in, NAS PMID:35177854; IMP PMID:39824470
- CG8888 (uncharacterized protein): involved in, ISS

Further genes annotated to more specific terms (34):
Coq2, sro, Marf, Coq6, spok, Coq4, heix, shd, ND-39, Coq9, nvd, woc, sad, Coq5, mld, spo, qless, GstE14, Fdx1, Npc2a, Coq7, Npc2b, Coq8, Coq3, dib,
CG17221, ecd, Pdss2, phtm, Cyp6t3, usp, Npc1a, dare, CG9410

GO term: ketone biosynthetic process
The chemical reactions and pathways resulting in the formation of ketones, a class of organic compounds that contain the carbonyl group, CO, and in which the carbonyl group is bonded only to carbon atoms. The general formula for a ketone is RCOR, where R and R are alkyl or aryl groups.
Identifier: GO:0042181
Synonyms: ketone anabolism; ketone biosynthesis; ketone formation; ketone synthesis
Parent terms: is a ketone metabolic process; is a small molecule biosynthetic process
Child terms with annotated genes: menaquinone biosynthetic process (1); vitamin K biosynthetic process (1); ecdysteroid biosynthetic process (18); quinone biosynthetic process (15)
